Organism: Homo sapiens
Source: Harmonizome dataset COSMIC Cell Line Gene CNV Profiles
Set type: cell line
Association: gene-cell line associations by copy number variation of gene across cell lines
Measurement: copy number variation by microarray

High copy number (34):
- MIR873 (microRNA 873)
- LINGO2 (leucine rich repeat and Ig domain containing 2)
- TSPAN11 (tetraspanin 11)
- DDX11 (DEAD/H-box helicase 11)
- DDX11-AS1 (DDX11 antisense RNA 1)
- LINC00941 (long independently transcribed non-coding RNA 941)
- TMTC1 (transmembrane O-mannosyltransferase targeting cadherins 1)
- OVOS2P (ovostatin 2, pseudogene)
- SNORA75 (small nucleolar RNA, H/ACA box 75)
- CAPRIN2 (caprin family member 2)
- ERGIC2 (ERGIC and golgi 2)
- OVCH1 (ovochymase 1)
- OVCH1-AS1 (OVCH1 antisense RNA 1)
- FAR2 (fatty acyl-CoA reductase 2)
- IPO8 (importin 8)
- CCDC91 (coiled-coil domain containing 91)
- MED21 (mediator complex subunit 21)
- FGFR1OP2 (FGFR1 oncogene partner 2)
- C12orf71 (chromosome 12 open reading frame 71)
- TM7SF3 (transmembrane 7 superfamily member 3)
- BHLHE41 (basic helix-loop-helix family member e41)
- STK38L (serine/threonine kinase 38 like)
- INTS13 (integrator complex subunit 13)
- RASSF8-AS1 (RASSF8 antisense RNA 1)
- RASSF8 (Ras association domain family member 8)
- MIR4302 (microRNA 4302)
- SSPN (sarcospan)
- ITPR2 (inositol 1,4,5-trisphosphate receptor type 2)
- LINC02909 (long independently transcribed non-coding RNA 2909)
- BCAT1 (branched chain amino acid transaminase 1)
- IRAG2 (inositol 1,4,5-triphosphate receptor associated 2)
- DNAI7 (dynein axonemal intermediate chain 7)
- ETFRF1 (electron transfer flavoprotein regulatory factor 1)
- KRAS (KRas proto-oncogene, GTPase)

Low copy number (4):
SIGLEC14, LOC649352, PSG4, LOC284344

Set: MKN1
A immortal human stomach-derived cell line cell that has the characteristics: Potentially differentiatable to both direction of adenomatous and squamous epithelial cells. (Cell Line Ontology, CLO_0050804)
